protein-arginine omega-N symmetric methyltransferase activity
Macaca mulatta, Gene Ontology annotations

Catalysis of the addition of a second methyl group to methylated peptidyl-arginine. Methylation is on the terminal nitrogen (omega nitrogen) residue that is not already methylated, resulting in symmetrical peptidyl-N(omega),N'(omega)-dimethyled arginine residues.

Identifier: GO:0035243
Synonyms: protein arginine omega-N symmetric methylase activity; protein arginine omega-N symmetric methyltransferase activity
Parent terms: is a protein-arginine N-methyltransferase activity
Aspect: molecular function
Evidence codes: IBA biological aspect of ancestor; IEA electronic annotation

Genes annotated directly (4):
- NDUFAF7 (NADH:ubiquinone oxidoreductase complex assembly factor 7): enables, IEA; IBA
- PRMT5 (protein arginine methyltransferase 5): enables, IEA
- PRMT7 (protein arginine methyltransferase 7): enables, IEA
- PRMT9 (protein arginine methyltransferase 9): enables, IEA
